# Cancer stem cell, Brain, Glioma

Organism: Homo sapiens
Source: CellMarker 2.0
Tissue: Brain
Condition: Glioma

Marker genes (23):
- PROM1 (prominin 1): reported as CD133; experiment (PMID 25184684, 26831167, 27171431, 27364552, 30658712); review (PMID 25940879, 33188876)
- Musashi-1: experiment (PMID 27171431); review (PMID 33188876)
- BMI1 (BMI1 proto-oncogene, polycomb ring finger): experiment (PMID 27171431); review (PMID 33188876)
- CD44 (CD44 molecule (IN blood group)): experiment (PMID 30658712); review (PMID 33188876)
- SOX2 (SRY-box transcription factor 2): experiment (PMID 30658712); review (PMID 33188876)
- ABCG2 (ATP binding cassette subfamily G member 2 (JR blood group)): review (PMID 33188876)
- OLIG2 (oligodendrocyte transcription factor 2): review (PMID 33188876)
- ITGA6 (integrin subunit alpha 6): reported as CD49f; review (PMID 33188876)
- SLC2A3 (solute carrier family 2 member 3): reported as GLUT3; experiment (PMID 27171431)
- THY1 (Thy-1 cell surface antigen): reported as CD90; experiment (PMID 27364552); review (PMID 33188876)
- CX3CR1 (C-X3-C motif chemokine receptor 1): review (PMID 33188876)
- Nestin: experiment (PMID 26831167, 27171431); review (PMID 25940879, 33188876)
- POU5F1 (POU class 5 homeobox 1): reported as OCT4; experiment (PMID 30658712); review (PMID 33188876)
- HOXD9 (homeobox D9): experiment (PMID 21600039)
- L1CAM (L1 cell adhesion molecule): review (PMID 33188876)
- Podoplanin: review (PMID 33188876)
- MYC (MYC proto-oncogene, bHLH transcription factor): review (PMID 33188876)
- KIT (KIT proto-oncogene, receptor tyrosine kinase): reported as CD117; review (PMID 33188876)
- ALDH1A1 (aldehyde dehydrogenase 1 family member A1): reported as ALDH1; review (PMID 33188876)
- FUT4 (fucosyltransferase 4): reported as CD15; experiment (PMID 27364552); review (PMID 33188876)
- PTPRC (protein tyrosine phosphatase receptor type C): reported as CD45; review (PMID 33188876)
- CXCR4 (C-X-C motif chemokine receptor 4): review (PMID 33188876)
- NANOG (Nanog homeobox): experiment (PMID 30658712); review (PMID 33188876)

Papers: Functional analysis of HOXD9 in human gliomas and glioma cancer stem cells. Molecular cancer 2011 (PMID 21600039) | Prominin-1 (CD133) defines both stem and non-stem cell populations in CNS development and gliomas. PloS one 2014 (PMID 25184684) | Nestin as a marker of cancer stem cells. Cancer science 2015 (PMID 25940879) | Presence of neural progenitors in spontaneous canine gliomas: A histopathological and immunohistochemical study of 20 cases. Veterinary journal (London, England : 1997) 2016 (PMID 26831167) | Glioma Cells in the Tumor Periphery Have a Stem Cell Phenotype. PloS one 2016 (PMID 27171431) | Rapid Reprogramming of Primary Human Astrocytes into Potent Tumor-Initiating Cells with Defined Genetic Factors. Cancer research 2016 (PMID 27364552) | Reciprocal regulation of integrin β4 and KLF8 promotes gliomagenesis through maintaining cancer stem cell traits. Journal of experimental & clinical cancer research : CR 2019 (PMID 30658712) | Designing precision medicine panels for drug refractory cancers targeting cancer stemness traits. Biochimica et biophysica acta. Reviews on cancer 2020 (PMID 33188876)
